Scleroderma, Systemic
Homo sapiens, Harmonizome dataset HuGE Navigator Gene-Phenotype Associations

Set type: phenotype
Association: gene-phenotype associations by automated GWAS curation
Measurement: genetic association by text-mining

Genes (169):
IRF7 TRAF1 JAZF1 PTPN22 FCGR3A IL13RA2 AIRE TLR2 SLC6A4 IL10 IL1A KCNA5 MMP12 CXCR2 PLD4 HGF DNASE1L3 NLRP1 IRF5 HLA-DPA1 IL1R1 IL23R FCAR ACE FAM167A
RHOB PLAUR KIAA0319 DDX6 TERC CCR7 TIMP1 HLA-A IL13 XRCC4 ESR1 NOS2 ADORA2A ITGAX CD40LG BANK1 CTLA4 TAP1 FOXP3 CCL5 SFTPB CXCL8 FAS MMP2 HLA-DQB1
ACVRL1 SOX5 SLC11A1 IL21 NOS3 TNIP1 GRB10 TGFB1 CCL2 FBN1 HLA-DRB5 TNFRSF1B CCN2 SCHIP1 HLA-C HLA-DRB1 HTR2A IL12A TREX1 CD86 IL6 BMPR2 CYBA VEGFA CD24
CD247 ITGAM NFKB1 IL2RA CYP2D6 ENG TBX21 MMP1 IRF8 TREH TLR9 IDO1 IL4 PXK OPN1LW F2 MIF TNFAIP3 TLR4 F5 TNF NAT2 MECP2 XRCC1 MS4A1
MTHFR TNFSF4 CXCL12 CDHR5 IL2 HLA-B CYP2C19 STAT4 TGFBR2 KIR2DL2 IL12RB2 EDN1 CAV1 CD58 IL4R IL1B PTPRC CYP2E1 ATG5 IL1RN CRP IL6R IL6ST C5 IFNG
EDNRA IL13RA1 CSK HIF1A CX3CR1 IRAK1 TAP2 HLA-DPB1 CCR6 HLA-DRB4 COL15A1 KIR2DS2 CD40 TLR7 MUC5B MMP9 EDNRB PSD3 UTS2 KDR HLA-DPB2 NOTCH4 FGB FLT1 BLK
PHRF1 SPARC MMP14 IL17A FCGR3B LTA PSORS1C1 CAV2 TLR8 CD226 ESR2 HLA-DRB3 AIF1 CD22 CD19 HLA-G HLA-DQA1 TNPO3 IL23A
